# glycosaminoglycan biosynthetic process (GO:0006024)

Organism: Danio rerio
Source: FishEnrichr library GO Biological Process 2018
Set type: genes annotated to a Gene Ontology biological process

Genes (21):
b3galt6, b3gat1a, b3gat1b, b3gat2, b3gat3, chst11, chst3a, chst3b, chst7, chsy1, csgalnact1a, csgalnact2, ext2, extl3, has1, has2, has3, pxylp1, slc35b2, ugdh, uxs1
